# sarcoidosis

Organism: Homo sapiens
Source: Harmonizome dataset GWASdb SNP-Disease Associations
Set type: disease
Association: gene-disease associations by manual GWAS curation
Measurement: genetic association by data aggregation from genome-wide association and other genetic association studies

A hypersensitivity reaction type IV disease characterized by the growth of collections of inflammatory cells (granulomas) in multiple organs. (Human Disease Ontology, DOID_11335)

Genes (60):
- ABO (ABO, alpha 1-3-N-acetylgalactosaminyltransferase and alpha 1-3-galactosyltransferase)
- ANXA11 (annexin A11)
- TSBP1 (testis expressed basic protein 1)
- BTNL2 (butyrophilin like 2)
- CDH4 (cadherin 4)
- HLA-DRA (major histocompatibility complex, class II, DR alpha)
- PLAC9 (placenta associated 9)
- GRIK4 (glutamate ionotropic receptor kainate type subunit 4)
- PPTC7 (protein phosphatase targeting COQ7)
- ROBO2 (roundabout guidance receptor 2)
- PHACTR2 (phosphatase and actin regulator 2)
- LDB2 (LIM domain binding 2)
- KIF26B (kinesin family member 26B)
- TBC1D22A (TBC1 domain family member 22A)
- LUZP2 (leucine zipper protein 2)
- PCSK6 (proprotein convertase subtilisin/kexin type 6)
- NUTM1 (NUT midline carcinoma family member 1)
- IKZF5 (IKAROS family zinc finger 5)
- DAAM1 (dishevelled associated activator of morphogenesis 1)
- ERC2 (ELKS/RAB6-interacting/CAST family member 2)
- AGTR1 (angiotensin II receptor type 1)
- ARPC1A (actin related protein 2/3 complex subunit 1A)
- MYL2 (myosin light chain 2)
- MYO1D (myosin ID)
- STIM1 (stromal interaction molecule 1)
- L3HYPDH (trans-L-3-hydroxyproline dehydratase)
- GLIS3 (GLIS family zinc finger 3)
- PRAG1 (PEAK1 related, kinase-activating pseudokinase 1)
- LINGO2 (leucine rich repeat and Ig domain containing 2)
- NNT (nicotinamide nucleotide transhydrogenase)
- CALN1 (calneuron 1)
- STK32B (serine/threonine kinase 32B)
- FRMD4A (FERM domain containing 4A)
- PTPRM (protein tyrosine phosphatase receptor type M)
- ZNF385D (zinc finger protein 385D)
- BSN (bassoon presynaptic cytomatrix protein)
- PLGRKT (plasminogen receptor with a C-terminal lysine)
- ZNF451 (zinc finger protein 451)
- WWOX (WW domain containing oxidoreductase)
- MACROD2 (mono-ADP ribosylhydrolase 2)
- BEST3 (bestrophin 3)
- MORN5 (MORN repeat containing 5)
- STMN2 (stathmin 2)
- TP73 (tumor protein p73)
- ZPBP (zona pellucida binding protein)
- MTCH1 (mitochondrial carrier 1)
- LOC401324 (uncharacterized LOC401324)
- CTNNA2 (catenin alpha 2)
- FNDC1 (fibronectin type III domain containing 1)
- CDC42BPA (CDC42 binding protein kinase alpha)
- ASTN2 (astrotactin 2)
- LDLRAD3 (low density lipoprotein receptor class A domain containing 3)
- TMEM44 (transmembrane protein 44)
- ST8SIA5 (ST8 alpha-N-acetyl-neuraminide alpha-2,8-sialyltransferase 5)
- APCDD1L (APC down-regulated 1 like)
- NTN1 (netrin 1)
- MSRA (methionine sulfoxide reductase A)
- PRR5L (proline rich 5 like)
- MS4A10 (membrane spanning 4-domains A10)
- CSMD1 (CUB and Sushi multiple domains 1)

Link: http://jjwanglab.org/gwasdb/gwasdb2/gwasdb2/go_trait/DOID:11335
